Small Adrenal Glands MP:0002768
Mus musculus, Enrichr library MGI Mammalian Phenotype Level 4 2024

Set type: genes associated with a phenotype
Resource: http://www.informatics.jax.org/

Genes (45):
Nr3c1, Brd9, Pbx1, Fbxo9, Cfd, Mrap, Tmem237, Klhl12, Tenm4, Eya4, Hmga2, Acvr1b, Slc30a4, Gpc2, Trim13, Ddost, Pomc, SLC52A1, Gdap1, Mllt6, Abcb9, Psph, Man2b2, Hk3, Cxcr2,
Dlgap1, Atl3, Nr5a1, Pah, Ccdc198, Alad, Acd, MORC2, Atp6v1b2, B4galt1, Serp1, Coa5, Cyp11a1, Spop, Adnp2, Nxn, Avpr1b, Foxd1, Npc2, Rsad1
